Organism: Bos taurus
Source: Gene Ontology annotations
Aspect: biological process
Evidence codes: ISS sequence or structural similarity

Genes annotated directly (1):
- SLC38A2 (solute carrier family 38 member 2): involved in, ISS

GO term: amino acid import
The directed movement of amino acids into a cell or organelle.
Identifier: GO:0043090
Synonyms: amino acid uptake
Parent terms: is a amino acid transport
